Organism: Homo sapiens
Source: Enrichr library DisGeNET
Set type: genes associated with a disease
Resource: https://www.disgenet.org

Genes (18):
LIFR GALC CYP11B2 NLRP3 MEFV NLRP12 CRLF1 PTS ORAI1 TNFRSF1A STIM1 PSMB8 NTRK1 MVK ELP1 QDPR STXBP2 GCH1

Set: Intermittent fever
